PD217602
Homo sapiens, Probes & Drugs

Targets (6):
- CA9 (carbonic anhydrase 9): biochemical pActivity 8.0
- TSHR (thyroid stimulating hormone receptor): biochemical pActivity 5.2
- CA1 (carbonic anhydrase 1): biochemical pActivity 6.1
- CA2 (carbonic anhydrase 2): biochemical pActivity 8.14
- CA12 (carbonic anhydrase 12): biochemical pActivity 8.07
- CA7 (carbonic anhydrase 7): biochemical pActivity 8.01
